Gene list: bone cancer cell line
Species: Homo sapiens
Database: Harmonizome dataset TISSUES Text-mining Tissue Protein Expression Evidence Scores
Set type: tissue
Association: protein-tissue associations from automated text-mining of biomedical literature
Measurement: association by text-mining

Genes (1234):
BGLAP PTH ALPL ALPG ALPP TP53 PTHLH RUNX2 TNFRSF11B SPP1 BMP2 MDM2 BAX IBSP MMP13 CDKN1A VDR CASP3 IGF1 TGFB1 FN1 MMP1 SPARC PTH1R ESR1
SEBOX CDK2 MMP2 SP7 IL1B ANXA5 RB1 AKT1 TNFSF11 IL6 JUN ESR2 MMP9 CDKN2A CDK4 CCNB1 CCND1 FOS CHEK1 CASP9 ZNF395 TNF E2F4 IGF1R SOST
ATM PLCD4 CALCA IGFBP5 PLK1 ACP3 PHEX CDK1 CASP8 DCN PLAU MET BCL2L1 MYBL2 BMP7 NR3C1 CCR5 H2AX CDK6 OS9 PARP1 TNFSF10 IGFBP4 TMEM243 COL1A1
BMP4 VCL SOS1 FGF2 IL1A OSM BMP1 ENDOG TIMP1 TERF1 BIRC5 MAPK8 TIMP2 WRN BMP3 GJA1 SINHCAF BGN PTGS2 CUL1 MGAM HIF1A IGFBP3 ARHGAP28 CCN1
SKP1 MMP3 SHOX GJC1 PRKN CD44 HDAC9 CREB1 PDGFB VEGFA PCNA XIAP ERLEC1 POLI RBL2 PLK2 YY1 ARID3A TERT WNT3A MTOR CDC25B NOG ABCB1 ATRIP
CDC34 PML PDCD5 EGFR HRAS TGFB2 PLG LGALS4 DKK1 RLIM INS S100A4 ADCY2 DAXX COL2A1 LRP5 NUCLEOLIN CDC25C MMP14 MAP1LC3C IFI16 STAT3 FZD1 P2RY2 SOX9
E2F1 MATN3 IGFBP6 EAPP FASLG MCRIP2 CXCR4 ADAMTS4 EDEM3 TCF25 ECT2 IGF2 MIR17 ZNF668 FGF23 TP53AIP1 OGN FADD HMOX1 CXCL12 HMOX2 ACAN TSPO BMP6 TOP1
HNF4A DNTT MRE11 NFKBIA CALCR CCL15 ITGAV F2 BMI1 CREBZF GADD45A HDAC4 PRKDC COL1A2 DHFR RASSF3 MED14 DRAM1 NLE1 DLX5 IPO8 CCR1 GC HMGN5 NEK11
MAPK3 H3-3B H3-3A XRN1 MTBP TEN1 NCOA2 CABLES1 ACTG1 CEP63 DDB2 PHC3 UBE2M RAD51 PPP1R26 FGF1 CTSB MED4 INSR CSAG1 IFNB1 MSX2 HHIPL2 H3-7 HDAC1
GAPDH DHRSX OSR2 PHB1 AXIN2 GLB1 CDH11 CTSK MIR32 SRC BRCA1 CSN1S1 ACTB PLPP2 IFITM5 UBA5 PSMD10 HAS2 USP7 CCNG1 PRR11 GLI2 PTEN CCL8 GHR
MYC PRMT6 CREBBP KIF25 SLC10A7 RBBP6 IGFBP2 SLC10A5 MAP3K5 CD4 EZR EGR1 COL11A2 TUBG2 JAK2 CDH2 MED19 PIH1D1 MIR31 RAMP1 LOX EMD ARID4A PARP3 CCR3
LRRC17 XYLT1 TNFRSF10B CNTLN RING1 WT1 MIR133B BUB1B ALB FOXR1 MTAP MIR93 CSAG3 CSAG2 GNPDA1 LRCH1 IMPDH2 ITGA2 RAC3 ROCK1 PRRC2A NELL1 RAC1 TNC SSBP1
MAZ TPR PLXDC1 POSTN COL11A2P1 CLEC2D PXN NPTX2 IFT38 BECN1 DNAH8 ABCG2 GDF2 WRAP53 PI4KA RPL7A COPS3 KCNMB3 MIR100 IL11 MRFAP1 ETV4 MMP10 NEK2 MED31
CSF2 SDC2 HEY1 DET1 NDN HSF1 APAF1 CYC1 KRAS CDT1 ROCK1P1 MAP1LC3B PLCB1 CDC20 CAT NANOG E2F3 DGUOK STYK1 HSPA4 RNF25 ING1 HAS3 THRAP3 NACA3P
XYLT2 CXCL8 HES1 TRPV4 POR ARPC5L RPL26L1 PDE7B RPA2 ID2 ARG2 TP53BP2 AIFM1 INHBE KANK2 SKA2 CCL13 ZNF384 IRF8 SUMO1 BAG6 EIF2AK3 SLC2A1 MPEG1 AR
PRAF2 ATIC ARIH2 HIC1 CYP27B1 JUND CDK9 SOD2 STAT1 TMEM11 CAMK2N1 IKBKB NPM1 KHDRBS3 FBN1 HYAL3 RASSF5 GLI1 WNT5A ATP6V0B NELFA KNG1 TUBA1A DECR1 GEMIN5
GAK RPL23 XRCC1 MTA2 SMAD2 FGFR3 ZNF253 PPRC1 PTN ADAMTS3 E2F6 COQ4 ARRB1 TUG1 RUNX1 GDF10 HS6ST3 RELA TRIM28 CCL2 EIF4EBP3 CALM3 ING4 CALM2 ZNF43
THBS1 S100A11 SLCO5A1 CALM1 BMP5 PHLDA2 FGFRL1 CDKN1B MUL1 TRPM7 AXL ELF4 ETS1 CDC25A IGFBP1 PRAME RNASEH2A MRGBP SNIP1 IHH CDC42 IFNA1 NUDT21 HSD11B1 HMGB1
CASP7 PLEKHG6 PGR RGS2 MAD1L1 GMNN RB1CC1 AURKB CREB5 ADAMTS5 TK1 HSP90B1 EIF2S1 RAD17 CBX8 ACTR1A UNC50 PCCA BUB1 COQ6 ARHGEF3 GPR162 CDH1 FOXM1 KDM4D
ULK1 SRPX HIPK2 KIF11 TIMM44 PTPA TBX5 TMC6 SKP2 P3H2 IRS1 POT1 SLC49A4 GPR15 MEPE VIP RALA ARHGDIA ARHGEF10 DDB1 PAK5 HNRNPL SERTAD3 CADPS2 ICAM1
XBP1 XPC PARG LAYN MGP TGFA VCP ARPC1A ROS1 MMP7 CCND2 TNFAIP1 CCN2 KCNMB4 NOTCH2NLA PPARG NOTCH2 MYEF2 BOC RHD VCAN BCKDHB YWHAG HDAC5 IRS4
CALCRL TCF12 MIR15B RPL7P32 RPL26 RECK DESI2 UFM1 PAFAH1B2 SOX2 TRMU MIR223 ARHGAP31 PDGFRB XRCC6 XPO4 NME6 ORC3 WDR45 BNIP3 FASN BCL3 KMT5B COL10A1 ATP2B1
CCNA2 RLN2 MIR19A KISS1 DKK3 WIF1 PLAT HSP90AA1 KAT2B PDE1C CLU ARMC10 ZEB1 CDK7 SLC10A6 NOTCH1 MDM4 MIR214 HYAL4 MICB MAP2K3 HNRNPA2B1 TF SLC5A5 KLF10
MBTPS1 TFAP2A SP1 ITGB1 NME1-NME2 HSD11B2 SCUBE3 NOS3 PRDM5 LTBP3 ZHX2 GMPR2 PROM1 PDGFRA BCL2L11 NEK3 ADRB2 SCN3B ATG14 GSTA3 HSD17B4 PTGS1 OSTN GSTA4 TOPORS
GSTA2 BCLAF1 ADAMTS1 STN1 MIR192 MACC1 NR4A3 PPP1R15A MYBPH NR4A2 RGCC SHARPIN NR4A1 LIMA1 ADGRG1 CDKN2B RAP1A GJA3 BTK RNF31 ADAMTS9 GRIN2D IL10RA ZSCAN4 MAP3K7
HSD17B6 SERTAD1 NCR1 CDK14 ACR COQ7 TDP2 KMT5C FIS1 MTERF1 WIPI1 AHSA1 PID1 NOL9 COQ2 STOML2 TNFAIP2 HHAT PDSS2 ITGAE CORIN ITGAM TRPM6 SPINT1 ADARB1
S100A1 DHODH AKR1C1 RENBP FLT1 PKLR RNF34 NUAK2 RCOR1 TIMP3 NLRP7 RASSF6 NCOA1 PKM STC1 MYL2 SERPINB1 TPP2 TTC39A CSN2 NFIB MIR187 LTBP2 NFIA KCNA3
RBSN ODC1 IL1RN GPR78 CRLF1 COQ9 YAP1 RHOA NEK8 CNMD CARD17P NFIC PIK3CB NFIX TXN2 CRYZ CAVIN1 BCL2 TAC3 CUX1 EFNA5 SUCLG2 TNFRSF1A GPLD1 HS6ST2
FKBP7 FKBP9 RXRA TJP1 PTGIR DR1 MFN1 RAB38 RAD50 FKBP6 ATP5PO RGMB PDE4C PAM ZNF331 NDUFS3 PDE8A HS6ST1 FKBP3 TOP2B UBA3 UPP1 STOM GABARAPL1 PRF1
PBK PLCG2 HBEGF GSTA1 COX4I1 FKBP1A NDE1 JUNB PLP2 MIR197 CNTN2 SEPTIN4 LPAR3 PPIF FGF7 TMPRSS15 SOHLH1 SIRT3 L1CAM LOXL4 LOXL3 ZBTB7A LPAR5 JAML RHOBTB2
C1S CD72 CBX4 NF1 SIRT1 BTG1 ARF1 BIRC2 KDM4C CREB3L3 KIF13B CBX2 SLC10A4 DCP1A PRKAB1 SULF2 TOM1 PRC1 PARVA KREMEN1 APLF ASGR2 MKRN1 AHCY RNF115
DNAAF10 CDK10 LPAR4 GABPA FLNA MIR96 ASGR1 CTSH SMARCAL1 PLD2 ITGA11 VAMP8 PIAS1 MAN1B1 CCL16 BAALC NEK4 H2BC26 H2BC18 H2BC9 ENO1 PHF8 H2BC5 CIZ1 TES
YWHAB H2BC1 PLAAT1 MAGOH FURIN EGLN2 CNOT7 MIA RPS7 FUBP1 CTNNAL1 CAPN6 ING5 SMG1 GTF2H4 KAT5 H2BC7 H2BC4 CCK PAWR MAGOHB CTAG2 ANAPC11 ZFX RPLP2
CDK5RAP3 PI4KB PDE7A E4F1 TSC22D3 STAU1 TRIM9 CCR4 ADCYAP1R1 GUSB CXCR6 CETN1 RPL35A SUN1 RPL21 ARHGAP6 CUL7 MUS81 HOPX SLC10A3 HSD17B1P1 CDA EGLN3 ATRX DUS2
NHERF1 APRT SEL1L CENPA KDR DKK2 FOXN3 KDM3A GP2 TRAP1 RPA1 TMSB4X KCNMA1 TRIM22 PPP1R13B MIR10B GPS2 DEK NUB1 MIR22 NMT2 XPA PPARGC1A FZR1 SSR2
TUBB GPR35 GPR85 SLC16A4 RBBP8 ADAM28 NGDN RPAP3 FXYD6 OGG1 ZNF629 ZNF763 ZNF501 RPS24 SULF1 FOSL1 SASH1 ZNF569 UPF2 PDZD4 SATB1 SLC12A1 CCR2 VIPR2 EP400
RALBP1 USP2 RARA CHD1L SLC16A3 RPS9 SBF1 ZNF44 NUTF2 RND1 RHO PHC1 ADRM1 PYGO2 GPR132 DGCR8 ETV5 CUL4B CDC14A ARSI CRADD PTGER4 H3C7 H3C8 H3C4
H3C12 H3C11 H3C2 PSMC5 TP73 LRP6 EEF2 ARHGEF2 SLC6A4 MTX2 NPS MATR3 EP300 PAX3 RASIP1 ZNF436 BCL6B TIGAR PDE1A DDX24 AFG3L2 NUAK1 DIAPH1 GYPC ELANE
CCL3L1 KIF20A FGF12 TGIF2 HYAL2 RPL11 TNFAIP3 FDPS RTKN TDP1 IL12RB2 PTGER2 KIF3B RPL5 HMGB2 BLK DOT1L EPB41 TOPBP1 MRC2 RDX POLM RPL7 HSPA1B TRIM15
CTTN TRIM10 H3C6 HSD3B1 M6PR P2RY11 PPAN-P2RY11 DAAM1 HCAR1 DNM3 EPHB4 TLR4 TNFRSF25 DEFA4 RAP2A NPY1R CTSF NT5C1A PIWIL4 USP1 CAPNS1 MIR148B RPS16 ZNF350 AVPR2
H3C3 H3C10 FAM20C DDX20 RACGAP1 GPX5 HAS1 SLC6A2 DHX9 NKD2 CLEC4D KCNMB1 GPX4 DPH1 GTF2B FAU H3C1 ACAA2 LECT2 ATP2B3 SCO1 SLC7A5 NAT10 MYCBP GRK4
TRIM26 REV1 CCNA1 DAPK1 SLC67A1 SULT1A3 ARNT IMPDH1 LDHA LMNB1 TRIM24 RUVBL2 LIN9 TUBG1 PDE3A GPX1 DDX6 LIMK1 CYP4B1 RECQL4 PDE4B TBP PPAT HPSE KLF8
CFAP20 RYK TNIP1 NCOA6 CLIC4 NCF2 IDH1 SOSTDC1 MSN SLC7A8 FDXR APOD CDK2AP1 SLC4A7 LARS1 TFR2 CLIC1 CAPN1 TAC1 RPLP0 CUL2 SLBP ENPP1 SCYL1 MTDH
MCM2 DNM2 BCL2L2 HUS1 HGF PLK3 PRTN3 UBE3A BAMBI SLC46A1 HDAC6 CIB1 PRIMA1 RAB5A TANK COL11A1 IKBKE CREM KAT7 HTT RTN3 PHF20 SMARCA5 NCOA3 ERVW-1
ATOH1 GDF1 STAT5B GML STK11 HBA1 TRADD TINF2 ATG5 TRPV2 GNA15 NPFFR1 THRA TOB1 NASP FGF9 NOB1 MMP8 TRIM27 P2RY6 DKC1 LTBP1 GABRG2 UCHL1 DFFA
DICER1 ERN1 GNA11 CRYAA HBA2 MCM8 MORF4 GNAQ FMN1 NR2C2 CHST2 HMGCS1 PDGFA NLRP12 PTMS CETN2 BCAR3 GADD45B TENT4A ERCC3 SRY HDAC3 MAP4 TPPP MYO10
EFNB2 MYO1C UPF1 SFN RANGAP1 CEBPB RIPK3 INF2 SLC34A2 MIR145 YARS1 CASP6 MCF2 IL1R2 FKBP4 SQSTM1 STAT5A MCPH1 SELENOM TGFB3 PTPN3 HYLS1 LOXL2 CLPB COL6A2
TGM2 BCAN HSPH1 DVL3 UBE2S USF2 GRIN3B CCT4 MIRLET7D MIR221 FTL CBR1 SLC26A2 PSG5 FKBP10 SMURF2 SPON2 MYL3 ADIPOR2 SLC8A2 PMS2 XPO1 CSF2RA DCLRE1C FTH1
ARR3 GCSH MATN2 HTATIP2 COL9A1 TGFBR2 TOP3A B3GAT2 CD9 ILK PDE11A CENPC EIF2AK2 MCM7 TFAP2C RAPH1 DDIT4 POLH IRAK2 BDKRB1 TLN1 CUL4A CRY1 FGFBP1 PTBP1
RARRES2 SFRP1 MPG GSN SRSF2 TRIM63 EPS15 TGOLN2 HOXC6
